# inclusion body (GO:0016234)

Organism: Mus musculus
Source: miEAA, GO Annotations indirect mature

microRNAs (70):
mmu-miR-106a-5p, mmu-miR-10a-5p, mmu-miR-10b-5p, mmu-miR-1187, mmu-miR-1198-5p, mmu-miR-1199-5p, mmu-miR-122-5p, mmu-miR-1224-5p, mmu-miR-1251-5p, mmu-miR-129-5p, mmu-miR-140-5p, mmu-miR-149-5p, mmu-miR-155-3p, mmu-miR-15a-5p, mmu-miR-17-5p, mmu-miR-184-3p, mmu-miR-1903, mmu-miR-1943-5p, mmu-miR-1a-3p, mmu-miR-1b-5p, mmu-miR-205-5p, mmu-miR-20a-5p, mmu-miR-21a-3p, mmu-miR-223-3p, mmu-miR-297b-3p,
mmu-miR-298-5p, mmu-miR-301b-3p, mmu-miR-3062-5p, mmu-miR-3072-3p, mmu-miR-3082-5p, mmu-miR-324-3p, mmu-miR-335-3p, mmu-miR-339-5p, mmu-miR-340-5p, mmu-miR-362-5p, mmu-miR-425-5p, mmu-miR-466a-3p, mmu-miR-466a-5p, mmu-miR-466b-3p, mmu-miR-466c-3p, mmu-miR-466d-3p, mmu-miR-466d-5p, mmu-miR-466e-3p, mmu-miR-466e-5p, mmu-miR-466i-5p, mmu-miR-466k, mmu-miR-466l-5p, mmu-miR-466m-3p, mmu-miR-466n-5p, mmu-miR-466o-3p,
mmu-miR-466p-3p, mmu-miR-466p-5p, mmu-miR-467g, mmu-miR-5101, mmu-miR-511-3p, mmu-miR-5125, mmu-miR-669a-3-3p, mmu-miR-669a-3p, mmu-miR-669h-3p, mmu-miR-669k-3p, mmu-miR-669o-3p, mmu-miR-706, mmu-miR-709, mmu-miR-758-3p, mmu-miR-7a-1-3p, mmu-miR-7a-2-3p, mmu-miR-876-5p, mmu-miR-883a-5p, mmu-miR-9-5p, mmu-miR-93-5p
